positive regulation of insulin receptor signaling pathway
Homo sapiens, miEAA, miRPathDB GO Biological process mature

microRNAs (8):
hsa-miR-126-3p hsa-miR-138-5p hsa-miR-200b-3p hsa-miR-200c-3p hsa-miR-34a-5p hsa-miR-429 hsa-miR-5587-3p hsa-miR-6090
